GO term: glucose-6-phosphate isomerase activity
Species: Xenopus tropicalis
Database: Gene Ontology annotations
Description: Catalysis of the reaction: alpha-D-glucose 6-phosphate = beta-D-fructose 6-phosphate.
Identifier: GO:0004347
Parent terms: is a intramolecular oxidoreductase activity, interconverting aldoses and ketoses
Aspect: molecular function
Evidence codes: IBA biological aspect of ancestor; IEA electronic annotation

Genes annotated directly (1):
- gpi (glucose-6-phosphate isomerase): enables, IEA; IBA
